Organism: Homo sapiens
Source: Harmonizome dataset DISEASES Text-mining Gene-Disease Association Evidence Scores
Set type: disease
Association: gene-disease associations from automated text-mining of biomedical literature
Measurement: association by text-mining

Genes (24):
DIS3L, UBE2J1, ZFX, BMP2K, APC, SETD1A, SYP, ENO2, GNRHR, SAG, RBP3, TP53, TPM1, NGFR, PMS2, MAP2, GFAP, GGT2P, NES, PTCH1, FGF1, PROM1, CRH, MB

Set: cerebellar medulloblastoma
A cerebellum cancer that begins in the lower part of the brain on the floor of the skull. (Human Disease Ontology, DOID_0060104)
